Organism: Homo sapiens
Source: Harmonizome dataset JASPAR Predicted Transcription Factor Targets
Set type: transcription factor
Association: target gene-transcription factor associations predicted using known transcription factor binding site motifs
Measurement: association by computational motif search

Genes (6):
ATP6V0A2, CCL28, PRSS35, SLTM, SPTLC1, VAMP7

Set: MECOM
MDS1 and EVI1 complex locus. The protein encoded by this gene is a transcriptional regulator and oncoprotein that may be involved in hematopoiesis, apoptosis, development, and cell differentiation and proliferation. The encoded protein can interact with CTBP1, SMAD3, CREBBP, KAT2B, MAPK8, and MAPK9. This gene can undergo translocation with the AML1 gene, resulting in overexpression of this gene and the onset of leukemia. Several transcript variants encoding a few different isoforms have been found for this gene. [provided by RefSeq, Mar 2011] (NCBI Entrez Gene Database, 2122)
Link: http://www.ncbi.nlm.nih.gov/gene/2122
